# Dental Plaque

Organism: Homo sapiens
Source: Harmonizome dataset DisGeNET Gene-Phenotype Associations
Set type: phenotype
Association: gene-phenotype associations curated from genetic association studies
Measurement: genetic association by data aggregation from genome-wide association and other genetic association studies

A soft, thin film of food debris, mucin, and dead epithelial cells deposited on the teeth, providing the medium for the growth of various bacteria. The main inorganic components are calcium and phosphorus, with small amounts of magnesium, potassium, and sodium; the organic matrix consists of polysaccharides, proteins, carbohydrates, lipids, and other components. Plaque plays an important etiologic role in the development of dental caries and periodontal and gingival diseases and provides the base for the development of materia alba; calcified plaque forms dental calculus. (BRENDA Tissue and Enzyme Source Ontology, BTO_0000338)

Genes (25):
AIM2 CAT BGN PACC1 ACACB FBXO8 OR10A4 TAS2R38 HPD F12 AGO2 HSD17B10 PPP1R1A CAST PTEN FBRS CCN6 S100A9 DEFB1 ZDHHC2 APP CD70 DCN BCL2A1 VSX1

Link: https://www.disgenet.org/browser/0/1/0/C0011389
